Organism: Drosophila melanogaster
Source: Alliance of Genome Resources disease annotations
Evidence codes: IEA electronic annotation

Associated genes (2):
- cher (cheerio): implicated via orthology, IEA based on FLNB (Hsa)
- Prestin (prestin): implicated via orthology, IEA based on SLC26A2 (Hsa)

Disease: atelosteogenesis
An osteochondrodysplasia that is characterized by specific patterns of aplasia/hypoplasia of humeri, femora, spine in newborns.
Identifier: DOID:0050648
Parent terms: is a spinal disease; is a osteochondrodysplasia
